Hypertriglyceridemia
Homo sapiens, Enrichr library MAGMA Drugs and Diseases

Set type: genes mapped to variants associated with a trait
Resource: https://github.com/nybell/drugsets/tree/main/DATA/GENESETS

Genes (30):
ADIPOQ, MMP25, LPL, CRP, JUN, CYP2C19, ABCB1, TP53, CFL1, PPARA, CYP3A5, SLCO1B1, APOE, APOB, APOA1, SCARB1, APOA5, VEGFA, ABCA1, AR, CYP3A4, CD40LG, CYP2C9, CDK1, FABP1,
TFPI, KCNH2, IL6, CYP1A2, HLA-A
